Organism: Homo sapiens
Source: Enrichr library Rare Diseases GeneRIF ARCHS4 Predictions
Set type: genes associated with a disease
Resource: https://www.ncbi.nlm.nih.gov/gene/about-generif

Genes (200):
ABTB2, AC013444.1, ACOD1, ACSL1, ADAM8, ADGRE2, ADORA2A, AMPD3, AP5B1, APOBR, AQP9, ARAP1, ARRB2, B4GALT5, BCL2A1, BCL3, C3AR1, C5AR1, CASP5, CCL3, CCL3L3, CCR1, CCR5, CCRL2, CD274,
CD4, CD40, CD68, CEBPB, CH507-9B2.1, CLCF1, CLEC4E, CLEC5A, CMPK2, COXFA4L3, CTSZ, CXCL2, CXCL3, CXCL8, CYTH4, DENND5A, DHX58, DRAM1, DUSP5, EFHD2, EHD1, ELF4, ELL, EMILIN2, EPSTI1,
FCER1G, FCGRT, FFAR3, FMNL1, FTL, GBP2, GMIP, GPR132, GPR84, GRAMD1A, GRN, HCAR2, HCK, HELZ2, ICAM1, IER3, IFIH1, IFIT3, IFNGR2, IL10, IL10RA, IL15RA, IL1B, IL1RN, IL27,
IL6, INSIG1, IRAK2, IRF1, IRF5, IRF7, ISG20, ITGAX, KDM6B, KMO, LACTB, LAPTM5, LCP2, LGALS9, LILRA6, LILRB1, LILRB2, LILRB3, LILRB4, LILRB5, LITAF, LYN, MAN2B1, MAP2K3, MAP3K8,
MAPKAPK2, METRNL, MGAT1, MMP19, MMP9, MOB3C, MSC, MTF1, MX2, MYO1G, MYO9B, N4BP1, NAMPT, NAMPTP1, NCF2, NEURL3, NFKB1, NFKB2, NFKBIE, NINJ1, NIPAL4, NLRP3, NOD2, NPL, OAS2,
OASL, OGFR, OLR1, OSCAR, PFKFB3, PIK3AP1, PIK3R5, PILRA, PIM3, PLAUR, PLEK, PLEKHO1, PLEKHO2, PML, PPP1R18, PRKCD, PSTPIP2, PTAFR, PTGS2, PTPN1, RAB7B, RELB, RHOG, RNF144B, RNF19B,
RP11-12A2.1, RSAD2, SAMSN1, SBNO2, SERPINB2, SIGLEC1, SIGLEC9, SIRPA, SLAMF1, SLAMF7, SLC15A3, SLC2A6, SLC43A2, SOCS1, SOCS3, SOD2, SPHK1, SPI1, SQOR, SRC, STAT5A, STK40, STX11, SUSD6, TAP1,
TBXAS1, THEMIS2, TICAM1, TLR2, TLR4, TLR8, TNF, TNFAIP2, TNFAIP8, TNFRSF1B, TNFSF9, TNIP1, TNIP3, TOM1, TRAF1, TRIM25, TRIP10, TYMP, TYROBP, UNC93B1, USP12, VASP, VAV1, ZC3H12A, ZNFX1

Set: Classic Kaposi sarcoma
